Organism: Homo sapiens
Source: Enrichr library DisGeNET
Set type: genes associated with a disease
Resource: https://www.disgenet.org

Genes (37):
TNF, CBLIF, HLA-B, CCL5, IL13, ITGAX, CXCL9, MB, ITGAM, ABCB1, SERPINE1, IL17A, VEGFA, IL10, SELE, IFNG, IFNA13, CHRM3, C20orf181, DGCR2, SFTPD, IGF1, SYP, DCX, TSPO,
LOC100507703, CCL2, CXCL11, IL6, CXCR4, IFNA1, CXCL10, ABCB6, CCNG1, IL4, HIF1A, BIRC5

Set: Painful Bladder Syndrome
